Organism: Homo sapiens
Source: GenCC gene-disease validity submissions

Genes (1):
- GCM2 (GCM transcription factor 2): strong (autosomal recessive, Labcorp Genetics (formerly Invitae)) PMID:20190276 PMID:23155703

Disease: hypoparathyroidism, familial isolated, 2
Identifier: MONDO:0020798
